GO term: positive regulation of single strand break repair
Species: Dictyostelium discoideum
Database: Gene Ontology annotations
Description: Any process that activates or increases the frequency, rate or extent of single strand break repair.
Identifier: GO:1903518
Synonyms: up regulation of single strand break repair; up-regulation of single strand break repair; upregulation of single strand break repair
Parent terms: is a positive regulation of DNA repair; is a regulation of single strand break repair
Regulates: positively regulates single strand break repair
Aspect: biological process
Evidence codes: IGI genetic interaction

Genes annotated directly (1):
- adprt1A (NAD+ ADP-ribosyltransferase): involved in, IGI with adprt2 PMID:23750002
